Organism: Homo sapiens
Source: miEAA, miRTarBase mature

microRNAs (3):
hsa-miR-31-5p hsa-miR-6786-3p hsa-miR-605-3p

microRNA set: FOXD4L1
